CCDC102A (Homo sapiens): relations recorded in MSigDB transcription factor motif sets

CCDC102A has its expression controlled by EGR1; EGR2; EGR3; REPIN1; RUNX1; SP1; ZEB1; ZIC1.